GSK238583A
Homo sapiens, DSigDB

Evidence: kinase inhibitor profiling, GSK panel

Targets (1):
- ERBB4 (erb-b2 receptor tyrosine kinase 4): -12.2% of control activity at 0.1uM; -7.36% of control activity at 1uM
